Gene list: HNRNPDL-related  limb-girdle muscular dystrophy D3 ORPHA:55596
Species: Homo sapiens
Database: Enrichr library Orphanet Augmented 2021
Set type: genes associated with a disease
Resource: http://www.orphadata.org/

Genes (101):
ZNF207, NR2C1, NUDT21, EXOSC9, SMARCAD1, CEP57, UBA2, ZC3H15, PRPF38B, RBMX, PNN, ZRANB2, TIA1, TRA2B, HNRNPR, RBM6, PRPF39, EIF3A, MATR3, RSRC2, RPL7, WDR75, EWSR1, RPL6, SRSF11,
BRD7, GPBP1, PRPF40A, RPL22, ILF3, CPSF6, MTF2, SERBP1, RPS23, HNRNPH3, SUPT16H, DHX9, SMARCE1, HNRNPDL, HNRNPA1, U2SURP, PPWD1, SET, HNRNPA2B1, HNRNPD, SREK1, PNISR, HMGN1, METAP2, MPHOSPH10,
KHDRBS1, SLC25A36, LUC7L, HNRNPA3, RBM26, SRSF3, DDX46, PPIG, FUBP1, ANP32E, ARGLU1, SFPQ, SRSF6, TRMT13, DHX15, THOC1, YTHDC1, CEBPZ, CBX3, PAXBP1, DDX50, HNRNPH1, HNRNPC, RBBP4, PRP4K,
NCBP2, RPS3A, FNBP4, NASP, RBM39, CREBZF, BCLAF1, TARDBP, HNRNPK, SMARCA5, TCERG1, SRSF5, EIF4A2, ZNF326, RBM25, C11orf58, SRP72, LUC7L3, RBM17, SSB, SRSF7, SRSF10, CCAR1, CCDC14, TRA2A,
NOP58
